Organism: Homo sapiens
Source: Harmonizome dataset GO Molecular Function Annotations 2015
Set type: molecular function

Genes (76):
MSH3, DHX36, XRCC5, MCM4, GTF2H4, RBBP4, ATRX, GTF2H1, DDX3X, RFC2, CHD2, BLM, XRCC3, ERCC3, TOP2B, RUVBL2, XRCC2, DMC1, NBN, MSH5, ANXA1, DSCC1, RECQL, RFC1, MCM6,
ERCC8, SMARCA4, ERCC2, CHD3, DHX9, RFC3, G3BP1, MRE11, CHD1L, GTF2H3, FBH1, WRN, CHD6, TOP1, RAD54B, IGHMBP2, ASCC3, RAD51, TTF2, MSH6, POLQ, CDK7, RECQL4, RFC4, TOP2A,
SMARCA1, PIF1, RAD51B, RTEL1, RAD50, RAD51D, XRCC6, BRIP1, CHD1, DDX11, RAD51C, MSH4, TOP1MT, BPTF, SMARCA2, MCM7, CHD4, SMARCAL1, MNAT1, RFC5, HELB, CCNH, DNA2, CHD8, ERCC6,
MSH2

Gene list: dna-dependent atpase activity
Catalysis of the reaction: ATP + H2O = ADP + phosphate; this reaction requires the presence of single- or double-stranded DNA, and it drives another reaction. (Gene Ontology, GO_0008094)
Link: http://amigo.geneontology.org/amigo/term/GO:0008094
